spermatogenic failure 18
Rattus norvegicus, Rat Genome Database disease ontology annotations

A spermatogenic failure that is characterized by sperm flagellar morphological abnormalities that has material basis in homozygous or compound heterozygous mutation in the DNAH1 gene on chromosome 3p21.

Identifier: DOID:0070165
Synonyms: SPGF18
Parent terms: is a autosomal recessive disease; is a spermatogenic failure
Evidence codes: ISO sequence orthology

Genes annotated directly (3):
- Dnah1 (dynein, axonemal, heavy chain 1): ISO from OMIM; ISO from ClinVar PMID:16199547
- Stk36 (serine/threonine kinase 36): ISO from ClinVar PMID:25741868
- Dnah3 (dynein, axonemal, heavy chain 3): ISO from ClinVar PMID:32017041
